structural constituent of chromatin
Arabidopsis thaliana, Gene Ontology annotations

The action of a molecule that contributes to the structural integrity of chromatin.

Identifier: GO:0030527
Parent terms: is a structural molecule activity
Aspect: molecular function
Evidence codes: IBA biological aspect of ancestor; IEA electronic annotation; TAS traceable author statement

Genes annotated directly (5):
- HMGB1 (high mobility group B1): enables, TAS PMID:12653554; IEA
- HMGB2 (high mobility group B2): enables, TAS PMID:12653554; IEA
- HMGB3 (high mobility group B3): enables, TAS PMID:12653554; IEA
- HMGB4 (high mobility group B4): enables, TAS PMID:12653554; IEA
- HMGB5 (high mobility group B5): enables, TAS PMID:12653554; IEA

Genes annotated directly: enables, IEA; IBA (46):
AT1G07660, AT1G07820, AT1G08170, AT1G09200, AT1G13370, AT1G75600, AT2G28720, AT2G37470, AT3G09480, AT3G27360, AT3G45930, AT3G46320, AT3G53650, AT3G53730, AT4G40030, AT4G40040, AT5G02570, AT5G10390, AT5G10400, AT5G10980, AT5G12910, AT5G59690, AT5G59970, AT5G65360, GAMMA-H2AX,
H2AXA, HIS4, HTA10, HTA11, HTA12, HTA13, HTA2, HTA4, HTA6, HTA7, HTA8, HTA9, HTB1, HTB11, HTB2, HTB4, HTB9, HTR11, HTR12, MGH3, RAT5

Genes annotated directly: enables, IEA (4):
AT1G06760, AT2G30620, AT2G34450, HIS1-3
